myasthenic syndrome, congenital, 7B, presynaptic, autosomal recessive
Homo sapiens, GenCC gene-disease validity submissions

Identifier: MONDO:0030341

Genes (1):
- SYT2 (synaptotagmin 2): strong (autosomal recessive, PanelApp Australia) PMID:25192047 PMID:30533528; definitive (autosomal recessive, G2P) PMID:32250532 PMID:32776697
